# retinitis pigmentosa 40

Organism: Homo sapiens
Source: GenCC gene-disease validity submissions

Genes (1):
- PDE6B (phosphodiesterase 6B): strong (autosomal recessive, Labcorp Genetics (formerly Invitae)) PMID:8394174 PMID:8595886; definitive (autosomal recessive, Laboratory for Molecular Medicine); definitive (autosomal recessive, G2P); strong (autosomal recessive, PanelApp Australia) PMID:7599633 PMID:8075643

Identifier: MONDO:0013429
